# MIVACURIUM CHLORIDE

Organism: Homo sapiens
Source: DGIdb

Targets (5):
- CHRNA1 (cholinergic receptor nicotinic alpha 1 subunit): inhibitor; ChEMBL
- CHRNB1 (cholinergic receptor nicotinic beta 1 subunit): inhibitor; ChEMBL
- CHRND (cholinergic receptor nicotinic delta subunit): inhibitor; ChEMBL
- CHRNE (cholinergic receptor nicotinic epsilon subunit): inhibitor; ChEMBL
- CHRNG (cholinergic receptor nicotinic gamma subunit): inhibitor; ChEMBL
